Organism: Homo sapiens
Source: Enrichr library DisGeNET
Set type: genes associated with a disease
Resource: https://www.disgenet.org

Genes (12):
PDLIM7, RHOH, FOXP1, MYC, BCL6, RAPH1, IL3RA, BCL2, MIR214, HTC2, ACSBG1, PAX5

Gene set: Primary Cutaneous Follicle Center Lymphoma
